Organism: Rattus norvegicus
Source: Reactome, Enrichment Map gene sets
Note: members projected from human orthologs

Genes (113):
Smad4 Ccnk Furin Wwtr1 Itgb8 Trim33 Zfyve9 Ncor2 Fkbp1a Cer1 Bmpr2 Ltbp3 Amhr2 Parp1 Itgb6 Ubbl1 Gipc1 Ltbp4 Mmp16 Atp1b4 Ski Mapk1 Rbl1 Rhoa Aph1a
Ube2d3 F11r Tgfb2 Rnf111 Timp2 Itgb1 Gdf2 Pard3 Timp1 Tgfbr1 Tgif1 Inhba Psen2 Snw1 Arrb1 Inhbb Rps27a Smad3 Bambi Ubc Psenen Mapk3 Ubb Bmp2 Bmp10
Stub1 Hdac1 Acvr1b E2f5 Pard6a Cdk8 Acvr2a Acvr2b Fstl3 Ncstn Mtmr4 Nedd8 Prkcz Chrdl1 Tfdp2 Sp1 Smad5 Ltbp2 Tgfbr2 Fst Ltbp1 Inha Itgav Nedd4l Amh
Strap Smad1 Bmpr1b Fstl1 Itga8 Arrb2 Itgb3 Tgif2 Smad7 Pmepa1 Ube2m Ccnt2 Cbl Skil Tgfb1 Smurf1 Smad9 Ppm1a Fgf2 Ube2d1 Tfdp1 Mmp14 Grem2 Acvr1c Smurf2
Acvrl1 Itgb5 Psen1 Ccnt1 Smad2 E2f4 Bmpr1a Tgfb3 Ccnc Smad6 Men1 Tgfbr3 Cdk9

Pathway: Signaling by TGFB family members
Identifier: 10184683
